PMC2575513__F2
Homo sapiens, Harmonizome dataset PFOCR Pathway Figure Associations 2024

Diversification of the innate immune arsenal in amphioxus (Pathway Figure Optical Character Recognition, )

Study: PMC2575513
Link: https://pfocr.wikipathways.org/figures/PMC2575513__F2.html
Set type: pathway
Association: protein-pathway associations extracted from figures in published literature
Measurement: association by literature curation

Genes (11):
NOD2, TIRAP, TLR7, TLR2, TLR8, MYD88, TLR4, NAIP, TLR9, TNF, NOD1
